Organism: Xenopus laevis
Source: Alliance of Genome Resources disease annotations
Evidence codes: IEA electronic annotation

Associated genes (12):
- ptgis.L (prostaglandin I2 (prostacyclin) synthase L homeolog): implicated via orthology, IEA based on PTGIS (Hsa)
- dll4.L (delta-like 4 L homeolog): implicated via orthology, IEA based on DLL4 (Hsa)
- nos3.L (nitric oxide synthase 3 L homeolog): implicated via orthology, IEA based on NOS3 (Hsa)
- hgf.S (hepatocyte growth factor S homeolog): implicated via orthology, IEA based on HGF (Hsa)
- csf3.L (colony stimulating factor 3 L homeolog): implicated via orthology, IEA based on CSF3 (Hsa)
- etv2.L (ETS variant transcription factor 2L homeolog): implicated via orthology, IEA based on ETV2 (Hsa)
- etv2.S (ETS variant transcription factor 2 S homeolog): implicated via orthology, IEA based on ETV2 (Hsa)
- epo.S (erythropoietin S homeolog): implicated via orthology, IEA based on EPO (Hsa)
- csf3.S (colony stimulating factor 3 S homeolog): implicated via orthology, IEA based on CSF3 (Hsa)
- epo.L (erythropoietin L homeolog): implicated via orthology, IEA based on EPO (Hsa)
- hgf.L (hepatocyte growth factor L homeolog): implicated via orthology, IEA based on HGF (Hsa)
- dll4.S (delta-like 4 S homeolog): implicated via orthology, IEA based on DLL4 (Hsa)

Disease: limb ischemia
An ischemia that is characterized by low blood supply to tissues in the limb due to interruption in the arterial blood supply.
Identifier: DOID:0050852
Parent terms: is a ischemia
